GO term: purine ribonucleotide catabolic process
Species: Gallus gallus
Database: Gene Ontology annotations
Description: The chemical reactions and pathways resulting in the breakdown of a purine ribonucleotide, a compound consisting of ribonucleoside (a purine base linked to a ribose sugar) esterified with a phosphate group at either the 3' or 5'-hydroxyl group of the sugar.
Identifier: GO:0009154
Synonyms: purine ribonucleotide breakdown; purine ribonucleotide catabolism; purine ribonucleotide degradation
Parent terms: is a purine nucleotide catabolic process; is a purine ribonucleotide metabolic process; is a ribonucleotide catabolic process
Child terms with annotated genes: AMP catabolic process (5); IMP catabolic process (2); ADP catabolic process (25); GMP catabolic process (2); cGMP catabolic process (1); GDP catabolic process (1)
Aspect: biological process
Evidence codes: IBA biological aspect of ancestor

Genes annotated directly: involved in, IBA (4):
HINT1, NT5DC4, HINTLA10, NT5C2

Further genes annotated to more specific terms (33):
GPI, PGK2, NT5E, ENTPD4, NT5M, PFKL, NT5C1A, ENO1, PKLR, HK1, HKDC1, PFKFB2, ADPGK, HK2, GCK, PGAM1, TPI1, XDH, ENO2, ENO3, BPGM, ADA, ALDOC, NT5C1B, ALDOB,
HK3, ALDOA, ENO4, GAPDH, HPRT1, PFKP, PFKM, PDE9A
